Set: adenylate kinase activity
Species: Homo sapiens
Database: Harmonizome dataset GO Molecular Function Annotations 2023
Description: Catalysis of the reaction: ATP + AMP = 2 ADP. (Gene Ontology, GO_0004017)
Link: http://amigo.geneontology.org/amigo/term/GO:0004017
Set type: molecular function
Association: gene-molecular function associations from curated gene annotations
Measurement: association by literature curation

Genes (7):
AK1, AK2, AK4, AK5, AK7, AK8, AK9
